RAD21 (RAD21 cohesin complex component) (part 9 of 14)
Homo sapiens, GTRD 20.06

Method: at least one ChIP-seq meta-cluster of the factor in the promoter, -1000 to +100 bp from the transcription start site

Bound genes, continued:
ANKRD24, GPR6, LINC02889, ENSG00000280186, AKR1C4, ENSG00000279588, AL024474.2, ENSG00000257989, RNU7-134P, ENSG00000226558, AL132857.1, CHST12, RNU6-318P, LINC02022, ENSG00000244668, NUDT5, KLRC1, PIP4P1, SWAP70, AGBL2, ACSF2, AP5Z1, CCSAP, PRDX2, PRAMEF19,
LMNA, ENSG00000239500, ULBP3, POU2AF1, GRPEL2, MARCHF4, ENSG00000183148, MIR1208, ENSG00000233999, ZC3H12A, IRAG1, RN7SL431P, KLRK1, ENSG00000269588, SZRD1, GFER, HES6, SERINC3, PDP2, ENSG00000218676, ICAM4, MIR451B, LOC100288637, ENSG00000279010, CACNA1B-AS2,
ENSG00000253364, IGSF21, LINC00229, AF213884.3, PCNP, AC020978.4, ENSG00000263307, ENSG00000259577, MIR4999, DNAJC2, RPL21P54, MAGOH-DT, STAM2, ERBB3, PREX1, ENSG00000236005, INKA2, AC004471.1, AC018558.2, LOC101928450, CORO1B, GALNT9, LINC00839, ZNF804B, LOC100130587,
ILF3, LOC102467226, Metazoa_SRP, ENSG00000265313, ENSG00000243507, ENSG00000173867, ENSG00000255300, ZNF317P1, IL27RA, AC005618.1, MTRF1L, ACAA1, CPNE2, TRBJ2-2P, DEFB122, ENSG00000258507, RAB6B, ENSG00000230105, ENC1, RPL7AP52, ENSG00000258018, ELP4-AS1, USP3, AL359258.2, C1QL3,
ZDHHC3, ENSG00000262660, SIGLECL1, LOC100421093, AP002360.2, AC100791.1, NEK7, GNA14-AS1, CFAP97D1, SETD4, AC118553.1, RNPEPL1, HSD17B7, POU2F3, PRCP, SHISAL2A, SUPT6H, MIR8064, SNAI1, AL132801.1, TSGA10, MIR665, TYW5, LPO, ENSG00000259215,
DDX10, IL2RB, LOC124900210, EMILIN3, ABRACL, RIOK2, PPP1R1A, AL928654.2, AQP10, LOC124903615, AL023581.1, PKNOX2-DT, RN7SKP83, TEX38, RNA5SP280, AC009034.1, MED14, ENSG00000279063, CLGN, NDUFA1, ANOS1, DTD2, CATSPER2P2, ENSG00000263326, ELP2,
AC004832.5, ZNF654, AC134349.1, MILR1, GPSM1, HOXA6, RNU6-288P, PRKG2-AS1, ZNF681, PIGT, AMHR2, AC233728.1, ENSG00000279755, ACTC1, PPP1R12A, RAB33B-AS1, LHX3, RPSAP65, NFIA-AS1, DNAJC5G, ENSG00000260765, AC008572.1, PBLD, LCE2B, PCSK7,
ENSG00000250999, TXNDC11, LINC01109, ENSG00000226938, IGF1, TMEM243, RN7SL58P, EIF3E, ENSG00000221753, MARCOL, ENSG00000259826, ZNF613, GOLM1, RNA5SP477, ZNF234, MPDZ, MED16, LRRC74B, CA12, CRELD1, TSPAN31, YWHAH, AKAP7, RPL13AP13, MAP1A,
CTSF, SNX10, ARID5B, ENSG00000225487, RPL17, AC093833.1, RCCD1, ENSG00000179277, C1orf210, AL513314.1, UTP11, NRG3-AS1, MTDHP3, DACH1, PREX2, AL357558.1, SEPTIN9-DT, AC084871.1, PKIB, NUDT21, C8orf82, ENSG00000253262, NUTF2, EXPH5, NAB1,
LENG9, ENSG00000266786, MRPS28, PRPF6, ENSG00000188831, ZHX2, HOXA11, PI16, HCG9, RORB, IFIT3, ANKRD17, EEF1A1P20, RNVU1-19, VSIG10L, PPP6R2, TRBV18, PRRG1, DIO3OS, ENSG00000280217, LOC101928782, ANGPTL6, ARC, ENSG00000233870, MIR4795,
PLA2G4C, BCKDHA, NBR1, ENSG00000249830, BX284668.1, KLRD1, AC027682.4, LINC01902, AL139350.1, GALNS, ELOF1, ENSG00000252211, ATP5F1E, ACSM3, TRAV18, ACOXL, AP003096.1, GPR150, AC096920.1, CLCNKB, TLCD1, ENSG00000234800, RNU6-435P, CMTR2, ENSG00000231884,
PSMB9, ENSG00000233480, CFAP52, ENSG00000269304, ENSG00000265853, ABHD8, ENSG00000250103, ZNF493, COP1P1, ENSG00000235166, RASL10B, ENSG00000263125, CCDC112, NRXN2, RPL23AP40, ENSG00000255949, ENSG00000270870, PPP3CB, ANGPTL2, AC010536.3, RN7SKP164, LOC105372969, ENSG00000254274, LOC100418768, ENSG00000254680,
ENSG00000259589, ENSG00000233183, SPESP1, LAMA1, ZNF770, ZNF470-DT, TLN2-AS2, LOC102723604, OPLAH, FSTL5, ENSG00000227775, CCR3, AF186192.1, PABIR3, ENSG00000266802, ENSG00000225727, RERGL, RPS5P2, AC098587.1, SLC22A23, ENSG00000249406, SLA, GSEC, AL359091.3, NCKAP5L,
RNA5SP431, ELFN1-AS1, AC006076.1, PRPSAP1, AGO3, CCDC73, FBXW4, OR51E1, DRD4, FIRRM, ENSG00000272556, SEPTIN8, LINC01305, LOC124900184, MTCYBP4, AC095057.2, AC126365.1, LINC01606, ENSG00000235829, HYDIN, ENSG00000251345, EIF3A, AC083801.2, AP001269.4, ENSG00000279567,
MBP, RPL7P16, TOP3A, IMPDH2, ENSG00000259838, PPAN-P2RY11, TBC1D2, ENSG00000279900, CACNA2D3, POLR1A, AC068790.2, MRE11, RNU6-1106P, SPMIP10, LOC780529, AC007749.1, ENSG00000270728, ZIC5, ENSG00000254286, IKBKB-DT, CEP350, ENSG00000267620, C2orf15, AC006065.3, ENSG00000235361,
AL035420.2, ADM5, PPP1R36, ENSG00000227175, STAR, ENSG00000263873, EVI5, HOXA10, AC022188.1, ZNF584, ENSG00000264031, LINC02363, ENSG00000239332, C1QTNF9B, ENSG00000272277, AC064799.2, GPR84, GAPDH, KAT7, HMOX2, ERICH6, ASB7, C1QBP, BRD9P1, BLMH,
PTER, AC139099.3, MMP9, GP1BB, MIR6759, ENSG00000232783, CPTP, GUSBP1, RDH5, HLA-DQB1, RBM20, CACNA1G, ENSG00000280420, ENSG00000178458, AAR2, TBCC, LINC01411, RNASE1, SMG7, AL390726.3, SF3A1, NT5C, LINC00996, ZIC4, JAKMIP1,
ENSG00000232879, DHRS7B, SMIM28, ST6GALNAC2P1, LINC01527, LINC02907, ENSG00000266820, VTA1, ENSG00000262470, TUBB1, PRELID1P1, SNORA84, ST6GAL2, AC009229.1, STAT1, LNX1-AS1, ENSG00000277269, NUP107, IFT70A, MEF2D, MYCBPAP, RNU6ATAC41P, RN7SKP235, ENSG00000235748, USP29,
ENSG00000213018, APH1B, MEIOC, ENSG00000233830, CHCHD2P1, PSPC1, TSPAN1, PMF1-BGLAP, IST1, LOC107985020, ENSG00000269667, KRT42P, RBM26, LOC101928499, TMPO-AS1, RPL31P49, MYO1F, PRSS12, GLYCTK, HARS2, BX088723.1, ENSG00000257341, SNORA50C, ENSG00000258776, CCDC77,
AC008687.3, ENSG00000226580, PTH2R, ZNF271P, ENSG00000231588, WFDC2, RCC2-AS1, ENSG00000274777, ENSG00000255835, TMEM30A-DT, LINC02731, RNA5SP273, LRRC25, OMD, INPP5F, NKX2-1, RPL21P100, TRBV5-3, EXOC6B, ENSG00000248682, RNA5SP442, HMBS, PJA1, NTF3, P2RY1,
PTMA, DDX59-AS1, ENSG00000230294, SMIM30, RPP40, EPHA8, MIR337, PODXL2, IFT43, GAMT, RPL28, C1orf226, ENSG00000258829, TRMT44, CHAF1A, GUCY1B1, SLC25A36, AL136984.1, ATF6-DT, NTAQ1, METTL21AP1, KRIT1, ENSG00000213205, BFAR, AC127029.2,
SNORD114-25, MT-ND3, PPM1D, AC003991.1, NDUFA9P1, ENSG00000247199, HOXB-AS1, SULT2B1, DRD3, ENSG00000258728, HOXC13-AS, ZNF786, AGPAT3, ENSG00000205414, ENSG00000179101, MED17, TMEM267, CNTN3, TRNAU1AP, LOC100996696, LOC105370024, ENSG00000226537, KGD4, RNU11, ENSG00000188185,
ENSG00000258881, LOC100419447, MED29, ENSG00000255442, LOC105373974, RGS14, LRFN2, OGDHL, FLNC, TSPYL6, PDE4DIPP6, ERF, ENSG00000233792, ENSG00000252719, CLIC4, MIF4GD-DT, ENSG00000236408, LOC124903852, ENSG00000279605, ENSG00000226425, MPHOSPH9, RNA5SP288, NOPCHAP1, TYMP, FXR1,
ENSG00000249539, ELAC2, EDIL3, ENOSF1, CCDC88C-DT, RAET1E, THSD7A, ENSG00000267594, RNU6-719P, GP1BA, ENSG00000227671, ZRSR2, KCNK3, SLC60A2-DT, ENSG00000265421, RND2, MIR6124, ENSG00000234814, SYTL2, ENSG00000279253, SCD, COQ7, AC005912.2, ATXN7L3-AS1, SORCS1,
TLN1, ENSG00000224441, ENSG00000249207, ENSG00000230535, KCNC4-DT, AC005746.2, MOAP1, EGFL8, KCNG4, TLK1, AC010980.1, ENSG00000182257, KIAA0930, ADH1C, ENSG00000228350, LOC105379196, LOC101927141, TRGV4, VSTM2A, CLEC5A, ENSG00000205754, LINC03022, PNPLA3, PLD5, BLZF1,
DYNLT5, MAP3K9-DT, PFN2, MIR624, INO80C, ZBED1, AIPL1, ERAP1, GAS2L2, POLR2H, ENSG00000233858, C14orf132, TRBV14, THRB, RPL7P7, KCTD4, ENSG00000231296, AL139327.2, LINC01191, ENSG00000259863, MT-TP, ENSG00000273184, AP001094.2, OR9G1, SDF4,
ENSG00000230958, AC068385.1, OLFM2, ENSG00000253379, RTN4RL2, AL354694.1, ENSG00000250778, TRBV5-6, AC109349.1, STAM, AL353803.4, IGHV1-46, ENSG00000215179, PTPN3, ENSG00000277129, EXOSC6, OR14A2, MCAM, GLIPR2, ENSG00000278678, ENSG00000265099, MAK16, TBC1D17, CHIC2, HNRNPLL,
TRAJ43, ENSG00000263063, PRAC1, STAU1, ANTXRL, FNDC3A, PHIP, ATP13A2, SON, LINC02725, LINC01960, RPL21P90, RHBDL1, ZNF684, ENSG00000274817, ENSG00000272384, ZSWIM7, SUPT16H, AC005332.1, RTCA, RNU6-653P, ENSG00000266009, PPP1R16A, AC010973.1, TUBB8P1,
UBR1, ENSG00000230492, WLS, AC079896.1, INSYN2B, ENSG00000236604, ZDHHC14, LINC02611, ABITRAM, SH2B3, ENSG00000279315, MTG2, ENSG00000275609, ENSG00000248645, MILIP, ENSG00000225205, VWA1, AL033528.2, PXMP4, LOC100128770, MYL11, HDIP1, ST6GALNAC2, ARHGEF7, OSBPL10,
INHBA, FO704657.1, PPP2R5D, PEBP4-AS1, LINC03223, RPL23P5, MS4A14, ZCCHC9, HNRNPF, RPS19BP1, ZNF282, RNU4ATAC18P, ENSG00000232080, RNF112, ANAPC1, STX16-NPEPL1, EFCAB13, DGLUCY, AC106789.1, AKT2, ELAC1, LRP4-AS1, RNU6-1180P, RPS27L, AC008686.1,
ENSG00000237039, ENSG00000235901, CLRN1, RNA5SP158, BMP8A, ENSG00000254765, R3HDML, ZNF570, DBNDD2, OIT3, BUB1, RPIA, ENSG00000225264, ENSG00000271013, FAR2-AS1, PCDHA14, NCKIPSD, ACTBL2, RNU6-788P, AL021153.1, TFGP1, ENSG00000280852, BAZ2B, LINC00365, ENSG00000231113,
LRRC8D, ENSG00000272721, SCYL2P1, ENSG00000269181, ISOC2, ENSG00000212528, PPT1, ENSG00000241622, ENSG00000233410, LOC93463, MPPED2, BX072579.1, FAM131B-AS2, NUP58, AC022201.2, RNF26, AC133552.5, RNU6-777P, ERVK3-1, CD27-AS1, ENSG00000270477, CROCCP2, AC020897.1, RN7SKP154, KANK1-AS1,
OSR2, ENSG00000251118, OR7E47P, CLCF1, SNORA16A, SDC1, ZNF589, CAPN5, ENSG00000236773, AC009486.1, LOC101928335, ENSG00000251635, MEF2A, RPL27P10, SOX15, AVPR1B-DT, ISG20, ALPK2, ENSG00000213362, SNORD12C, EBLN3P, AP2M1, KLHL32, ENSG00000258863, ENSG00000260526,
HLA-V, VPS25, AC064807.4, CDONP1, IVD, ALG11, LOC100422188, AC025437.5, ENSG00000254618, PPP2R2B-IT1, RPL22P20, AC069079.1, ENSG00000255146, AL358215.2, ENSG00000251648, LINC02026, RARA-AS1, LOC105378209, BX640515.1, ENSG00000253893, ENSG00000257477, AL136985.2, MTRF1LP1, LINC02682, RN7SK,
MIR99AHG, ZNF747-DT, KCNE5, MTND3P9, TECTB, ZNF22-AS1, TDRP, ALDH1B1, GTF3C5, COL23A1, AGBL4-AS1, ENSG00000259380, LAMTOR4, ENSG00000279164, AL137127.1, SPATA13-AS1, CREB3L4, PTTG3P, ENSG00000257476, SIGLEC12, SLFN13, LINC01203, ENSG00000120341, TRIAP1, ENSG00000249249,
TRIM35, ENSG00000218574, XDH, ENSG00000279361, LOC105373100, PPP2R2C, REELD1, YWHAZ, AF121898.1, AL137026.1, ENSG00000215353, AC100861.2, ENSG00000272884, CCDC177, CERK, PUS7L, CCL8, CCDC140, PRSS33, ENSG00000276087, ARHGEF26-AS1, RNU7-140P, RNF114, RSBN1L, RN7SL301P,
DNMT1, LOC124900455, OR9Q1, CCDC163, KCNC3, LOC101928952, CLEC11A, ENSG00000253865, AC105393.2, AL358933.1, AGAP3, TRPC6P9, POU5F2, NCKAP5, LINC02292, ALDH1A3-AS1, MRGPRX13P, CLPSL2, LL22NC01-81G9.3, LRP2, JAK1, DHFR, AL110115.1, ENSG00000270866, TTYH1,
RN7SL583P, MAF, PPP1R13B-DT, PPA1, CSRP3, ARX, PANO1, RNU11-6P, RNU6-936P, ENSG00000164616, SLC19A1, AL110292.1, SELPLG, VPS11, DPP9, CCDC81, ZFP28-DT, GYG1P1, PAN3, PLEKHA3, CTH, TMEM196, RPL30P9, ENSG00000259943, WDR73,
LOC101928797, ENSG00000279721, OOSP1P1, ENSG00000276718, MSH6, BCAS4, CDC42EP5, ENSG00000239395, ENSG00000232155, RPS15AP25, LOC102723701, GTF2IP5, RBM15-AS1, PCGF6, ENSG00000220937, SNORD58B, ATP5ME, ZNF98, LOC101927708, HGFAC, YBEY, CLDN9, VPS33B, RNA5SP323, LINC02210,
SLC2A14, ZDHHC8, ENSG00000248121, GPAA1, KCNJ18, SNORA31B, AC000120.1, STRIP1, ANKRD50, P3H3, AP004550.1, ACADM, FGFR3P4, ILKAP, RBM28, OVOL1-AS1, GNB1-DT, ENSG00000223768, LOC124900838, ACSM1, FGF11, AFF4-DT, AFG2B, ENSG00000225360, ENSG00000256420,
MED4, PCDHA10, SNORA24B, ENSG00000203395, ENSG00000283117, ENSG00000260173, ENSG00000229086, LINC01485, AC011257.1, ACADS, TCN1, UPP1, CRISPLD2, LINC00173, LOC124900224, NORAD, KCNQ4, SPPL2A, ENSG00000273571, BEX1, SMCP, LCA5L, ENSG00000255704, P2RX1, PLXNB2,
MCMDC2, ENSG00000233455, ENSG00000222174, CFAP61, NUB1, MIDEAS, ENSG00000228144, KCNK12, ENSG00000229749, ENSG00000259709, EIF2AK1, ENSG00000213025, ENSG00000230053, ENSG00000254842, AC005387.2, BCL9L, ENSG00000279995, THBS4, TSTD2, RCC1L, GRIP1, AC055855.1, RNU6-927P, NCAPG2, IMPA1,
TBC1D13, RPL4P5, UBA6, SPRED3, SOWAHD, RPS6P21, ENSG00000250938, AL450426.1, RPPH1-3P, F3, SPATA31A6, LOC100420642, ENSG00000234590, ENSG00000260537, ATP13A1, GABARAPL3, BAZ2A, HAND2-AS1, RNU6-289P, MIR3185, OVOL3, KIR3DX1, NR2F1-AS1, HERC1, MRPL20-AS1,
ATP8B2, GALC, LINC03034, S1PR1, ANXA5, RPSAP55, ENSG00000263958, ERAL1, EXOC4, RNA5SP162, CNTN5, TMEM245, CES2, HSPE1-MOB4, ENSG00000261299, DUX4, LINC02511, PRPF8, AC113361.1, ENSG00000279136, RNU6-726P, ENSG00000229413, RN7SKP16, AC123905.1, TIGD4,
VGLL2, SUMO1, CPNE5, TYW1B, MIR6876, RNY1P11, FAM161A, ENSG00000280254, FKBP15, AC009127.1, IL18BP, ACP2, LARS1, RTP3, MIR4481, ULBP2, RNU4-73P, APOE, OCLN, RN7SKP11, XRCC3, ENSG00000278901, ENSG00000227195, CDCA3, EFTUD2,
PKP2, NWD1, CTLA4, AL023881.1, ENSG00000270367, PRKD3-DT, LOC100533679, RPS23P5, RNA5SP284, ENSG00000269242, SSR1P2, AC112503.1, TRAP1, FBXO5, IL17RB, EPHB2, NPTX1, APOBEC3A, ENSG00000232228, LINC01366, EIF2AK3-DT, ENSG00000283023, ANKRD46, MUC13, AL451085.1,
TJP3, AC114760.2, XXYLT1-AS1, DHRS11, CASP10, ENSG00000242727, ENSG00000257818, ENSG00000279884, NOXO1, HOXA2, LURAP1L, C1QTNF2, ZNF862, TRIM50, ENSG00000264070, ENSG00000279640, MRPL19, AC020900.1, FCRL1, ANKZF1, UBE2D1, BCL2L13, NDUFA6, RPL11P1, XRCC6,
CPT1C, PAX8-AS1, PNCK, LINC00208, AREG, ENSG00000237001, LINC02410, SLC25A19, ENSG00000232389, ENSG00000232273, LOC124900562, EEF1G, CYB5B, ENSG00000219294, ENSG00000258077, SPATC1, CKAP2LP1, ENSG00000279257, ENSG00000218502, AL109659.2, ENSG00000258251, LOC105370906, MIR8067, CMTM5, PAX6,
ZGPAT, ENSG00000254091, GUCA2B, ENSG00000246451, S100A11, CADM1, AC114956.3, LINC01014, SOX2, TBCCD1, IGLJCOR18, PCDHGB3, ATF7IP2, ZNF578, UVRAG, DUOXA1, KCTD5, LOC124904795, GOLGB1, ENSG00000261431, TMEM179B, ENSG00000275015, LOC105370941, PLCZ1, LINC00395,
RIMKLA, AP002840.1, LOC105375556, ENSG00000257296, PALM2AKAP2, RNU6-411P, RN7SL363P, SNORD51, ENSG00000272282, FMNL2, ENSG00000227416, RBBP9, AC093484.2, ITGB3, TSNAX, ENSG00000272057, NHLRC2, RNA5SP207, IGLV4-3, LINC02102, VMA22, RBM48, LAP3, MIR4262, GTF3C2,
SNX11, ENSG00000266527, ENSG00000239552, LOC100130137, KIAA0586, SLC6A3, ENSG00000225333, ENSG00000272524, ENSG00000283263, ATP5F1B, SALL3, DHRS1, AC005034.2, MRPL44, CENATAC, SAA3P, ANGPT2, ENSG00000211678, RBMXL2, ENSG00000256350, MIR6860, ZNF3, ENSG00000264029, MIR4479, AGL,
ITPR2, ENSG00000227088, LINC00968, ENSG00000258537, ENSG00000229365, AC137579.1, TAF15, LINC01932, SPACA5, FASN, LOC101929538, C1orf87, AC073283.1, ENSG00000226355, ATP1A1-AS1, NDUFC2-KCTD14, RN7SKP38, IGLVI-68, KRTAP12-5P, MRPL41, MAP3K7, ENSG00000236360, AGO2, ENSG00000213981, PEG13,
AC024619.2, PEX11G, WNT2B, AC092171.4, ENSG00000227644, ENSG00000248394, KANSL1-AS1, COMMD4, AC005901.1, PANX2, MIR135B, RIMKLB, MIR4497, FBXO34, IDH1-AS1, RPP25L, RNF139, EP300, IQUB, CPA6, CENPH, ENSG00000242147, SLC25A46, RNU6-1154P, AC069209.1,
RPL17P16, DEFB133, SLC17A2, CCDC9B, SULT1C4, ENSG00000151067, C3orf86P, ARV1, JSRP1, ENSG00000280144, TMEM132D-AS2, WNT6, SNUPN, GGTA1, LOC101928008, MIR1226, KDELR3, EML6, PSME3, FECH, ENSG00000260576, GLULP1, RNA5SP386, TMEM143, ENSG00000279431,
DOCK9, ENSG00000258212, ENSG00000213262, RPS17P2, AL353708.1, ENSG00000226987, ENSG00000229338, ENSG00000279879, LCE1E, ENSG00000261437, ENSG00000244211, RNU6-1116P, ENSG00000217950, AL691482.3, ZNF146, MIR6077, ARG1, RNU6-118P, RN7SL760P, ENSG00000248283, LOC100420765, DUT-AS1, AC012451.1, AC097372.1, LOC101928796,
ZNF229, AC034223.1, ENSG00000267047, ENSG00000226465, ENSG00000272562, ENSG00000264058, ENSG00000223874, RN7SKP187, AC074344.2, TMEM72-AS1, RNF217, NLRX1, AL589642.2, PHKB, LOC100506911, DUSP21, ENSG00000187172, ENSG00000233526, ZNF92, ENSG00000259632, UBAP2L, EMILIN2, ZNF548, OLIG2, ETV2,
ATP5PBP1, MIR323B, AC008555.3, AC141586.2, USP31, AC051619.8, MIR125A, ENSG00000231707, HOXB7, IFITM3P2, ADO, LRP5, GPNMB, ENSG00000277544, WTIP, NDUFB4P6, RFPL4AP3, SPIN2B, OR6E1P, KIAA1217, ENSG00000279620, IGFALS, ENSG00000254988, DEFB109F, ENSG00000230756,
HSPG2, PSMD14-DT, GPX8, TTC7A, IGF1R, UTP23, LINC01703, ENSG00000256518, CRACDL, PITPNB, LOC124904890, GHRHR, ENSG00000233036, CD3G, RHBDD2, ZNF831, ZNF628, LRMDA, ATP5PF, GDPD1, CPN2, SCGB2B2, LINC02506, ENSG00000228445, ENSG00000279815,
ENSG00000280215, RS1, PAQR8, RNU6-475P, TAF6L, AF038458.2, KPTN, ORC4, RPS10P2, AAAS, MEX3C, FAM91A1, PANDAR, ENSG00000259987, C4orf50, DIAPH1-AS1, SRRM5, COA5, BORA, AC015522.1, RNU6-1222P, RNU6-1003P, IFITM1, ENSG00000229140, DYNC2LI1,
PCLO, ADAM24P, ZSCAN10, USP25, RPL19P17, FBXO25, MAP3K9, AC074029.3, ENSG00000218198, HFE, AC112495.1, PDE3A, ATP5MG, SNORD88C, SCUBE3, ENSG00000231404, NR0B1, AP003354.2, AP001107.3, ENSG00000231878, ENSG00000225695, RPSAP31, CHGA, ELOVL2, DNAJC5,
RNY3P11, WHR1, DGKG, ALYREF, RANBP3, CSE1L-DT, ZCCHC14, KRT18P32, RASA3, ENSG00000267312, AC019118.2, UQCRHP4, SHTN1, AP1G2, SNRPB2, SLC6A20, ENSG00000230665, GTF2E2, MRPS15P1, MROH3P, ENSG00000260608, GLCCI1, AC245884.8, ENSG00000244144, ENSG00000260184,
ENSG00000176912, RELL1, REG4, ENSG00000255760, AGBL3, ERCC3, SLC25A37, AC096577.1, HOXC-AS2, ENSG00000273612, FAM174A, CX3CL1, CDC16, MED1, MDC1, RAD54L, ENSG00000253410, AC005332.4, AC091564.6, ZNF274, RN7SL813P, ENSG00000236869, AC092675.2, TPRG1LP1, SHISAL1,
ENSG00000254749, MIR3187, ENSG00000283495, ENSG00000215864, LOC101928107, AC011472.3, TAF2, ABCC2, MIR4716, CD83, MIR100HG, AACS, PPME1, TM9SF4, IGHVIII-76-1, PATL1, LAMB3, MAPK6, AC131956.2, SLN, AL445223.1, ENSG00000213061, GAS6, ENSG00000231292, SGIP1,
PIRAT1, BTG4, FEZ2, ZNF480, FLJ40194, ENSG00000270680, RPS4XP18, TMEM87B, ENSG00000283197, ZNF860, AC096947.1, WDR81, THOC6, THAP10, LOC100422614, NPIPB13, DSCR9, AC104964.3, MIR4504, ENSG00000259195, MRPS17, ENSG00000258689, ERVFRD-1, DOCK7-DT, BRD10,
ENSG00000224337, NCSTNP1, CHRNA5, ENSG00000214584, ENSG00000241991, CELSR2, AL008635.1, TSR1, NDUFA13, CHAC2, SNORA73B, AC026368.1, RNU6-304P, MAN1B1, ENSG00000270067, PSTPIP2, TTC23, RPL10P6, AC025162.2, ENSG00000280220, HNRNPA1P64, PHLPP2, NELFE, SNORD115-12, MIR4779,
ENSG00000260274, ST13P20, FSTL3, LOC101927908, CAPN8, LINC02010, OR4D5, REXO4, EMX2, GNG2, G6PC3, SNORA52, HPGD, KRTAP5-7, HSF2BP, ATP6V1G1, DLGAP2, NSUN7, HINT1, ENSG00000241607, TRAPPC2, CEROX1, CYP2C23P, THAP3, AL008719.1,
AC009166.1, TEX26-AS2, GOLGA2, YTHDF3, ISYNA1, ACYP1, NT5C3B, ERI2, ENSG00000251569, ARSJ, DPYSL4, CERCAM, MIR346, RFC3, ENSG00000233868, ANAPC11, ABHD16A, RPL6P25, POU2F1, ENSG00000225480, AC104836.1, ENSG00000266227, MIR145, NDUFB1, PPL,
ENSG00000227352, SAP30, ENSG00000279283, MUC5B, HIVEP3, SMIM18, Z97192.1, RNU2-4P, GRIA3, INTS8, SBNO1, PMAIP1, ENSG00000235546, GSTK1, AC005383.1, VPS33B-DT, ENSG00000237643, SIK2, ENSG00000228135, AC005042.2, INPP5A, CRACR2A, PHF20, ODAM, ENSG00000234647,
RTBDN-AS1, TMEM126A, AC005523.1, TEX48, PSTK, DNAJC5B, HAPSTR1, ENSG00000119812, SRPX2, CYTH1, CALCP, FBXL2, CLCC1, RPL15P16, NAV1, DUSP19, NFS1, HILPDA-AS1, VPS36, CYP4Z1, AC018653.3, ENSG00000203435, RPL35P5, AC005280.1, MT-CO3,
RNASE9, TAGLN2P2, RPL7L1, TRAF3IP2, CFTR, AL731533.1, MRPL17, AC007036.3, MIR4322, AC005486.1, TRIM8, ENSG00000200488, CHST4, HBB, LINC02321, AC108721.1, P2RY10BP, BTBD18, SLC7A6OS, B4GALT1, ADH1B, ZNF555, MIR7973-2, RPL26P13, SAMD14,
MRTO4, ENSG00000224260, SPSB1, MBOAT4, MRPL9, HCG25, CFAP276, RNA5SP174, AL118508.2, PCGF2, AP001434.1, KCTD15, ENSG00000232909, IDI1, ENSG00000280363, H3-7, USF1, RAF1P1, NAT10, LOC102724159, INSL5, SLC6A9, ENSG00000214888, POPDC3, AC011466.3,
OR56A1, DMD, DAZAP1, ABRAXAS1P1, FAM27C, TC2N, C5AR2, DEFB132, MLEC, NRAV, CXXC4, THRIL, TOMM40L, HP1BP3, RNU6-57P, RALYL, ST20-MTHFS, LSM10, LINC02596, RN7SL608P, ENHO, AL049833.2, RNU6-1214P, HAGLR, AC145207.2,
RAI2, SELENOOLP, TRBV6-4, ELOVL2-AS1, RAB3IL1, AC096736.2, GRM7, RANBP6, SESTD1, ENSG00000132832, MAP3K7CL, LRRC23, CCDC13-AS2, ARPIN-AP3S2, RGMA, PABPN1L, AC006205.1, CECR2, SOBP, AC005021.1, POGK, ENSG00000248693, AC099482.1, GAL3ST4, VEGFC,
SCG5, ENSG00000259275, BNIP3P46, EGFR-AS1, SCG3, TRIP6, NOP35P1, MLECP1, CCR4, LINC03063, SLC2A1-DT, PDE1B, MSLN, RNA5SP481, RRAGA, MRAP, TCOF1, SERTM1, MGAT5, AP002856.2, RN7SKP167, KLHL13, ENSG00000267168, PCDHA13, AC011468.5,
ENSG00000141979, IL6RP1, ENSG00000233780, ENSG00000261439, MAP2K2, LOC128071543, LGI1, FBXO16, RPS2P3, MIR574, ENSG00000260455, ENDOU, AL158211.3, HTRA1, STAG2, MUS81, ENSG00000112541, ATP6V0E2, AL356017.1, PSD2-AS1, TCF7L1-IT1, RPL23AP23, MKRN2OS, STAT5A, RPL34P21,
ENSG00000278914, SIGLEC10, ENSG00000258668, ENSG00000198211, MCC, LINC02172, MED23, NEK5, IL18, ENSG00000246575, SLC30A4, GDF6, SLC12A8, ENDOG, APCDD1L-DT, NGFR, SNORD84, NTN1, CYP7A1, ZNF26, ENSG00000279014, AL390718.1, GLS2, AL359636.2, ENSG00000250973,
AK4P5, ENSG00000131982, RNU6-607P, ENSG00000213453, KLF13, GSG1, SPMAP2L, ARHGDIA, ENSG00000236349, NDUFA5P7, RNF170, RNU7-170P, LOC100422519, ENSG00000236258, RPL29P2, DPP8, LOC105375977, OCSTAMP, CDH1, CASP4, ACP3, S1PR3, KREMEN2, SYT10, ENOX1,
ZBTB14, RNU7-50P, ATG2A, AC005225.2, C22orf42, ENSG00000228020, CYP4V2, ZNF227, OXA1L, GPC5-AS1, AC108142.1, CFLAR-AS1, ZNF655, LNCOC1, RLIG1, ENSG00000257539, SIAE, SIX4, TAS2R2, KPNB1-DT, TEDC2-AS1, PIAS1, AC108449.1, TRAV35, ENSG00000232298,
SERPINB8, KRT8, STMN3, DICER1, AQP9, ENSG00000255094, VAMP7, ENSG00000236928, ZKSCAN1, TRMT61B, DPH6-DT, INKA1, SMC6, PPCDC, TMPRSS11A, ZNF577, CRYGN, RN7SL592P, LOC100506235, HOTAIRM1, ENSG00000249051, RETREG1-AS1, MIR7843, RUFY2, TRBV7-5,
ZFYVE1, MRRF, DMBT1L1, RPL21P126, ENSG00000259738, RUFY1, AC016168.1, ENSG00000230882, AC091059.1, SPPL3, ENSG00000215871, TIPE1, ENSG00000276530, CDC42SE2, LOC124903092, ACO2, ENSG00000260624, BTBD7P2, TMEM248P1, C1QL1, GPR173, HOXC10, RAB11FIP2, MYL6B-AS1, SYNJ2BP,
ENTREP1, SENP7, ENSG00000235366, OR4K1, CYB5R2, ENSG00000213526, SDR39U1, LBHD1, ENSG00000225531, AC104521.1, ACTL6B, ENSG00000282527, ENSG00000224585, AC022164.1, SPTBN5, ENSG00000233197, RPRM, CEP15, ENSG00000206090, SLX4IP, MRPL52, RND1, AC099811.4, AC104640.1, RPL35,
LOC124909446, ENSG00000241255, ENSG00000278333, TBC1D30, CRYZ, OGFOD2, MIR7152, HNRNPKP3, NADSYN1, ENSG00000253823, ENSG00000274740, AC025857.2, RNU4ATAC, HADHA, POM121L13P, EMP2, LOC105370532, MTSS1, AOAH-IT1, H1-0, ABCD4, ENSG00000216523, DIP2A, RNF44, RNF186,
GPR160, SNX2, ENSG00000270712, NCAPH, KCTD7, ITGA2, CUL5, AC105450.1, ENSG00000259117, LINC02101, ENSG00000266950, RNU6-1300P, LOC100133252, LINC01778, AL049840.5, RPL12P5, WFDC1, ENSG00000266296, SLC7A4, SMIM10, IQCE, ENSG00000227491, RNA5SP287, HMGN1P31, TRBV12-2,
ENSG00000250339, PPIB, RASSF10, ENSG00000271350, SLC25A10, TRGV5, KLLN, NKAIN3, LINC02693, GSTO2, MIR6799, VMA12, NLRP1, TMEM130, ENSG00000237705, ALG9, LINC01550, LOXL1, ELOCP22, RGS16, LOC124905258, TIAM1, BNIP3P14, LINC00628, ADORA2A,
ENSG00000277103, ENSG00000233786, SPRTN, CERKL, CYP2D6, RNU6-112P, RNU6-395P, RAB35-AS1, AC015468.3, MVP, PLD2, LINC00355, CEP95, CCNYL6, ENSG00000251309, LINC02245, PTGES2, RPL23AP26, RPE65, MIR218-2, ENSG00000164393, ENSG00000268295, AC145625.1, CYP4F11, MTRF1,
RN7SKP276, PIAS3, AL023693.1, RNU6-670P, A3GALT2, CCDC196, ALOX12, AC124301.1, ENSG00000213530, MIR1-1HG, KDELR1, AC233280.1, HBD, RAB35, ZNF470, TLR6, RN7SL698P, FAM25A, SCARB2, CHMP6, PLCE1-AS2, ENSG00000235685, LOC105378333, STXBP4, MT-ND1,
ZBP1, CCDC83, TREML2, AC004825.2, ENSG00000242791, DHRS13, AC020765.2, H2BC5, ASB9, TRIM7, LINC01410, ENSG00000235181, MOXD2P, RGS6, PLCH1, KCNA1, NUDT2, LINC02256, NR1H2, ZSWIM6, AC067930.1, ENSG00000271418, LOC100289479, RPL13AP20, VTI1A,
AL603910.1, C3, MED19, BMPER, ENSG00000226220, ZNF484, ENSG00000227910, CHM, ENSG00000224968, TMEM50A, KRTCAP3, RNU7-160P, PITX1-AS1, AL022328.3, STAG3L3, NPM1P25, GPCPD1, AP006287.2, CLEC6A, PRDM10, MED22, VAV2, SSBP1, SAXO1, TRPM2,
TBCA, SOX14, GCDH, LOC105375971, COQ4, FGD4, SLC12A3, ENSG00000233747, MDM4, MIR200CHG, ZNF782, POMK, AC080013.6, CDCA4P1, VSTM2B-DT, HSPA1B, MAN1A2, GGT1, NKTR, TRIP4, H2AC16, SLC45A1, RBM46-AS1, ENSG00000270405, ENSG00000237786,
AC007923.1, SPI1, ENSG00000258284, DLC1, TAAR4P, ENSG00000248114, ENSG00000270986, MIR6507, ENSG00000230244, SLC4A9, FBN1, LCE5A, PXN, RN7SL745P, RNU6-813P, NIPAL1, H3C6, NDFIP2, KCP, REEP6, ENSG00000226965, RNU6-1162P, LGALS3, LOC375196, ENSG00000232946,
ZNF682, ENSG00000235415, RMND5A, AC073964.1, FER1L5, CHRNA3, GPR21, BLTP3A, DEFA5, CCDC137, UBE2CP2, AC107884.2, PMS2CL, ASNS, KLHL22, AC106872.9, MALSU1, LOC100130268, EIF3J-DT, PPP2R2D, ENSG00000281825, BTBD7, ENSG00000215049, TRPC7, AC100832.2,
USP2, LINC02526, ENSG00000184612, ENSG00000279937, RPL9P3, ENSG00000231916, SOX12, ERP27, EID1, MTND5P31, RPL21P2, ANKRD34C, ENSG00000229211, AC108002.1, RPL18P11, PLCXD3, MTCO3P12, TNS2-AS1, RBMS2, ENSG00000265008, SMIM22, MYO5B, KRT18P45, ENSG00000253623, NRIP1,
UFD1-AS1, AL161772.1, LOC105376944, HCG20, LCMT2, MAP7D1, RN7SL209P, ENSG00000267764, SEC13, PI4KA, PPARD, ENSG00000220739, ZFP41, DNM1P33, MIR375, ENSG00000235513, MAPK9-DT, LINC00917, GJD4-AS1, ENSG00000279144, AC023200.1, AC040914.1, LACTB2-AS1, LOC105369167, DNHD1,
TRAV8-1, SIRPG, ARL5AP3, INTS3, GSTCD, AP003119.3, DDX11L17, RPS10P1, ENSG00000257830, ENSG00000279123, ENSG00000279878, PRTFDC1, SERINC5, ANAPC7, ENSG00000280419, ENSG00000228242, DMTN, MYLK, ENSG00000177173, CDK5RAP1, ENSG00000226972, CDK20, AC004895.1, ENSG00000260685, C2CD2L,
RPSAP63, ENSG00000244183, ENSG00000281741, LRRC78P, LINC02831, VMAC, SVIP, ENSG00000264813, FBLL1, ARAF, ENSG00000253801, RNU5E-1, ENSG00000204053, SSTR3, MIR4682, ENSG00000269179, GNG5, LINC00601, HM13-AS1, AC073115.1, INTS7, MOCS3, CREBBP, OR7E91P, SYNJ2BP-COX16,
ENSG00000226386, TGOLN2, ZNF354B, DHH-AS1, LINC02944, ENSG00000269307, ENSG00000258578, ATP5MC3, KDF1, CD8A, ENSG00000220666, PGAM2, MDFI, ENSG00000238084, SIGIRR, ENSG00000249378, NAALADL1, AL355526.1, CCDC169-SOHLH2, PDZD4, PPFIA2-AS2, NOTCH4, CCDC3, ENSG00000250091, ENSG00000273297,
ENSG00000217178, SPTY2D1, ENSG00000241738, LOC285804, AFAP1L1, MRPL57P8, LOC105369911, ENSG00000235072, RPA3, PRRT1, RASGEF1B, ENSG00000259258, MIR4483, SUGT1P2, ABAT, STOML1, SPINK13, RNU6-513P, IFNL2, TUBGCP3, GIPC3, ENSG00000255469, CHN1, LINC01592, ZNF561-AS1,
ENSG00000271880, ZBTB5, ADAM8, ALDH9A1, SNORA63, MIR4701, NIPSNAP2, LGALS8-AS1, KAT8, MAP2K6, AC073896.3, ENSG00000228274, ITGA2B, RNU6-354P, ENSG00000215381, RNU6-1090P, ENSG00000224566, ENSG00000231988, HTR4, C11orf71, RPL23AP11, ENSG00000255575, CAPN10, AC109462.1, ENSG00000226819,
ENSG00000244171, ZNRD2, AC107294.3, LINC02174, MIR3139, ENSG00000181741, ITGA6, PAIP2B, AC243967.3, ENSG00000254279, IFNL4, WDR26, FOXJ3, BPI, MIS18A-AS1, RPS3AP34, ENSG00000275419, MIR33B, LINC02472, SHC3, LOC105369908, AK3P3, DMXL2, OSGIN1, AL590644.1,
RNU6-63P, ADRM1, A2ML1, LOC124900402, AC007952.3, DNASE1L2, AC009495.2, STX5, GHR, RPL34P24, COX7B, CLEC17A, IFT74, SYCE1, ZFP37, ENSG00000225194, ENSG00000258981, DYDC1, AC073912.2, LINC02757, RPL10P11, VNN3P, TTLL11-IT1, IRF2BP2, TDRD10,
ENSG00000254590, ENSG00000220804, RELT, ABCB6, ENSG00000274730, AC073389.1, RNA5SP456, SCAP, ENSG00000227245, ENSG00000250053, ENSG00000270236, TSHZ3, SH2D3C, ENSG00000261007, ENSG00000251435, TNPO3, ACTN1, DCTN5, ENSG00000247699, CCNT2, IL21R, C1R, ARID4A, MOB3A, ENSG00000259130
